Organism: Homo sapiens
Source: Enrichr library Rare Diseases AutoRIF Gene Lists
Set type: genes associated with a disease
Resource: https://amp.pharm.mssm.edu/geneshot/

Genes (12):
- CACNA1A (calcium voltage-gated channel subunit alpha1 A)
- OTC (ornithine transcarbamylase)
- POLE (DNA polymerase epsilon, catalytic subunit)
- SRM (spermidine synthase)
- PDF (peptide deformylase, mitochondrial)
- GAN (gigaxonin)
- NUCLEOLIN (nucleolin multifunctional protein)
- MOS (MOS proto-oncogene, serine/threonine kinase)
- MAL (mal, T cell differentiation protein (MAL blood group))
- ITCH (itchy E3 ubiquitin protein ligase)
- CAD (carbamoyl-phosphate synthetase 2, aspartate transcarbamylase, and dihydroorotase)
- PDE5A (phosphodiesterase 5A)

Gene list: Exertional headache
